Organism: Mus musculus
Source: Enrichr library ENCODE Histone Modifications 2015
Set type: genes marked by a histone modification in a cell type, from ChIP-seq
Resource: http://genome.ucsc.edu/ENCODE/downloads.html

Genes (569):
1700029N11Rik, Zfp791, Tug1, Slfn8, Nrros, Creb5, Nefm, Prpf4, Selenon, Snord93, Ccl11, Igf2r, Ercc4, Clca4c-ps, Rpl23, Pecam1, Prpf39, Trpm8, Usp29, 4930401O12Rik, Pinc, Nat8f2, Defa-ps12, 4930448I06Rik, Or5ac15,
Mir1934, Pomt2, Dux, Pkig, Serpinb10, Rflna, 4921513I03Rik, Oc90, Ext2, Anks6, Slc22a14, Mir127, Trim24, 0610031O16Rik, Cd300lg, Terc, Ccdc110, Rprl3, Mir3109, Ccdc177, 4933430H16Rik, Grhl2, Slc20a2, Tg, Senp6,
Or2y16, 2310020H05Rik, Mmp10, Il3ra, Sult2a3, 6820408C15Rik, Rprl2, Mpo, Fam3b, Phf8l, Esm1, Wscd1, Ttll4, Zfp872, 4930448H16Rik, Hapln2, Cd68, Nlrp9c, Or13a18, Ceacam12, Cox7b2, Pcbp2, Ccdc69, Gnpnat1, Gas5,
4930503E24Rik, Dpep3, A730008H23Rik, Pnpt1, Sycp1-ps1, Crym, 7420701I03Rik, Plagl1, Tuba3a, Ube2q2l, Igdcc4, Parva, 4930448K20Rik, Zfp706, Rbm12, Oasl1, Dnah6, Or8k53, Gm9054, Morf4l1-ps1, Arl9, Xist, Rab10os, Ccl8, Vmn1r88,
Mlxipl, 1810018F18Rik, Magea9, Tcf12, Slc30a2, Or2ak7, Ednrb, Slc10a7, C330011F03Rik, Atp8b1, Trim68, Mir335, 1700028P15Rik, Peg3, 2310009B15Rik, Cftr, Ddit4l, Rrn3, Izumo1, 8430422H06Rik, Or12j4, 4930515B02Rik, Rbbp8, 2810429I04Rik, Zrsr2-ps1,
Fam3c, Svs5, Terf1, Gm12298, Megf10, E2f6, Bpifa5, 2210417A02Rik, Atxn1l, 2810013P06Rik, Dynll2, Cyp2t4, Lypd9, Vsx1, Lyrm7os, Cd209c, Ifrd2, Pcdha8, Vamp3, Rbm12b1, Gdf7, Elobl, Or52i2, Eif5a2, Wscd2,
Xlr, Ufsp2, Zfp36l3, Ugt2b37, Tbpl1, 2700070H01Rik, Tgfb2, Gpat2, Zfp280b, Snurf, Zbtb37, Ttll9, Maea, BC039771, Mgat4f, Fbxo46, Sp110, G530011O06Rik, Hdac2, Nat2, Peg10, Khdc1b, Gm38404, C730027H18Rik, Atxn7l3b,
Prr23a1, 4930431F12Rik, Tango6, Catsper3, D7Ertd143e, Mir136, Spopl, Rslcan18, Vmn2r104, Ms4a5, Olfml1, Pias2, Tafa1, Micu2, Ppp1r36, Myo5b, Zfp961, Nap1l5, Mif, Zscan5b, Slc12a1, H19, ABP1, Gm20110, Brdt,
Scart1, Aen, Spin1, B230208H11Rik, Npvf, Akap7, 4930519F09Rik, BC064078, Mir434, Sgk1, Eid3, Ang2, Atp6v0a4, Zfp85os, Tlcd2, Odaph, Tigd2, Trim61, Iapp, Tiam1, Pcdhb10, Nsfl1c, Spty2d1, Bglap3, Platr5,
Ppp2r2c, Mir293, Or8u8, Zcchc3, Cpq, Rpl10l, Fgfbp1, Unc13c, Gm7550, 1700020G17Rik, Slc5a4a, Cdkn2c, Kdm8, 4921511I17Rik, Alpk2, Ankrd45, Mir5103, 6430706D22Rik, Gimap9, H2-T24, Or14j8, Kcnk18, Sec24c, C7, Kcnq1ot1,
2410021H03Rik, Dnajc1, Rnf168, Adam4, Gbgt1, Cfap418, Pgk2, Mir291b, Gm13752, Enpp3, Ttc6, Stac, Kbtbd7, Doc2b, Trim60, Hsd17b2, Orc2, Myh8, Inpp5f, Rab37, Spmip4, Tex55, Gsta3, Gm10512, Peg13,
Bcl3, Gcnt3, Pxt1, Neto2, Or2y1d, Hcn1, Gpr141b, Stard3nl, Mir101c, Pkd2, A730082K24Rik, Mir682, Hjurp, Mpdu1, Or1d2, 3830408C21Rik, Plk2, 2610524H06Rik, D630013N20Rik, AI506816, Habp4, Or10p1, 2610037D02Rik, Adad1, Vmn2r12,
Or1p1c, Spmap2l, 1700026F02Rik, 1810064F22Rik, Timm8a2, Fam98c, MIR3096B, Smyd1, Cxcr2, Gm6994, Cxcl15, Trank1, Mir3071, Esp8, Or5p54, Tmem267, Nhlrc1, Sfi1, Rbmxl1, Guca1b, Cpne1, Zfp958, Or52b4, Thbs1, Nat1,
Epb41l4aos, Mtmr2, Plce1, Eid1, 3110070M22Rik, Mir147, Airn, Pdcd7, Mup21, Mlh3, Speer4cos, Myot, Gm15446, 4933432G23Rik, Myef2l, Acsl5, Styxl2, Actr10, Usp28, Akr1c21, Mkrn3, Mir710, Pnpla1, Csnk2a2ip, Trim54,
Gpr50, Yipf5, Clec2g, Actl7a, Tex12, Crabp1, Angptl6, Tmc1, Gm20257, Cacna1e, Kif2a, Aplp1, Kplce, 1700013H16Rik, Cyp4a31, Tespa1, Jpt1, Pde6a, Pcp4, Gm10416, Helt, Cadps, Meg3, Mrgprb8, Ppp1r14c,
Ibsp, Ddx4, Snhg26, Cmah, BC030476, Ssx2ip, 3830403N18Rik, Oxgr1, Slc34a2, Pi4k2b, Gng10, Arhgap33, Gm5084, Ly6k, Mcts2, 9430083A17Rik, Gm5477, Zfp414, Slc39a12, Endou, 5330411J11Rik, Spo11, BC061194, AI317395, Zfp280d,
Krt13, Gm19757, Fam240b, Ska1, Rpl39l, AI316807, Btc, BC016423, Nf2, AA474331, Kif21a, A930003A15Rik, BC051019, Sidt1, Smarca5-ps, Cyp4v3, Kng2, Klhl9, Ccdc121, Tsnax, Ctrc, Mir1906-2, Magec2, Tenm4, Atp6v1e1,
Mfap2, Zfp936, Tmprss12, Ces1a, Or11g27, Rin3, Defb38, BC021614, Cldn13, 1110046J04Rik, Pdpr, Ptprg, Cd209e, Vsnl1, Psg-ps1, 4930545E07Rik, Prr27, Cep76, Fkbp6, AY512931, Abca12, Speer2, Zfp629, Cfap96, Dnajb3,
Pogk, Ash2l, Cmc1, Psmg2, Ankrd11, Mettl27, Bckdhb, Or13g1, Tead4, Defb12, Parp16, Dnaja2, Vmn2r29, Vmn1r224, Slc51a, Abracl, Dctn4, Htr1f, Cdkl4, Col5a2, Cyp2c67, Gpa33, Lhcgr, Gnasas1, Ptpdc1,
Sftpd, MIR3096, Mir1983, Chrac1, Ptprs, A630077J23Rik, 1700042G15Rik, 4930430J02Rik, D1Pas1, Klkb1, Uimc1, Itga1, Ccdc117, Abcc12, Vmn1r215, H1f7, Ace3, Tdrkh, Ogn, Dazl, Rcvrn, Mir432, 4933404K08Rik, Mir290a, Mael,
Pakap, Zfp65, Mei1, Drd3, Mir291a, Brip1, Abca14, Pdhx, Acot4, 1700020N01Rik, Msr1, Smok2b, Zfa-ps, Trim80, Cdyl, Thumpd2, Lep, Krtap16-3, Cpxm1, Gm11426, Platr7, 4933400C23Rik, Cks1brt, A530065N20Rik, Gm4349,
Erv3, Alg14, Sgce, Adgra2, Chml, Cyp4f37, Nnat, A230070E04Rik, Clec12a, Iars2, Pno1, Gm13034, Gm3716, Lum, 9030619P08Rik, 4933406D12Rik, Mir673, Sox30, Vmn2r-ps54, Ces2h, Ogfod2, Mir292, Atf7ip, Ifna13, Spop,
Eddm13, Kbtbd6, Dld, C330024C12Rik, Henmt1, Afap1l2, Maml2, Abcg2, Or10a48, Rtl1, Slc17a9, Pcdhgb6, Or10al2, Thbd, Cngb3, Gm12070, Selenoi, Mfng, Igfbp7

Gene set: H3K9me3 ES-Bruce4 mm9
